regulation of protein secretion (GO:0050708)
Caenorhabditis elegans, WormEnrichr library Coexpression Predicted GO Biological Process 2018

Set type: genes predicted for the term from their co-expression with genes already linked to it

Genes (187):
kin-29, nep-2, hlh-30, unc-79, unc-53, syd-2, fmi-1, ncr-1, unc-103, egl-10, afd-1, zag-1, unc-116, unc-16, unc-13, unc-73, unc-68, sup-37, qui-1, unc-36, spc-1, unc-80, mca-2, mca-3, vhp-1,
mig-6, pezo-1, deb-1, jac-1, plx-1, plc-1, gap-1, rig-6, dyn-1, egl-15, gbb-1, gck-4, kpc-1, shn-1, lrp-2, dyc-1, egl-44, ddr-1, bug-1, madd-2, syg-2, slo-1, vab-19, lrk-1, egl-19,
myo-3, atgp-1, syd-1, ldb-1, cca-1, Y67D8C.9, cpna-5, lin-17, acy-3, kin-36, tub-2, twk-8, dlk-1, egl-30, let-23, rpm-1, epg-5, lat-2, F43B10.1, F54D1.6, let-805, unc-31, B0198.3, ten-1, unc-64,
unc-83, mig-15, mgl-2, eps-8, cfi-1, magi-1, lgc-50, unc-2, dys-1, feh-1, gid-2, toca-1, tbc-11, klc-2, uig-1, pry-1, camt-1, nlg-1, ptp-3, tln-1, lin-14, pac-1, unc-82, gon-1, unc-112,
hlb-1, dig-1, che-12, nhl-1, apa-2, sad-1, unc-33, bar-1, ceh-18, daf-3, zoo-1, kcc-2, exc-7, T04B8.5, unc-89, unc-41, hif-1, tpa-1, sma-1, nhx-4, ccb-1, hda-4, unc-18, jph-1, tax-6,
nhr-3, dgk-1, mrp-1, jmjd-3.1, unc-44, clip-1, plx-2, unc-104, set-16, aex-3, syg-1, sem-4, svh-2, tat-2, pat-12, acy-1, ace-2, egl-2, unc-105, let-2, mrp-2, kin-2, dep-1, frm-3, unc-10,
rbc-1, epi-1, ajm-1, gcy-28, set-30, pat-2, vab-10, gpcp-1, unc-9, cst-2, grk-2, fut-8, grdn-1, che-3, par-1, mrp-6, unc-14, mlk-1, egl-8, nca-2, abts-3, sma-9, cbp-1, sel-2, lin-2,
unc-43, daf-8, saeg-1, unc-70, frm-1, zfh-2, lin-59, ZC190.4, tmc-1, zfp-1, exc-5, dlg-1
